# PD083572

Organism: Homo sapiens
Source: Probes & Drugs

Targets (6):
- ALK (ALK receptor tyrosine kinase): cellular pActivity 7.61
- FGFR1 (fibroblast growth factor receptor 1): biochemical pActivity 5.2
- FGFR2 (fibroblast growth factor receptor 2): biochemical pActivity 5.35
- FGFR3 (fibroblast growth factor receptor 3): biochemical pActivity 5.1
- FGFR4 (fibroblast growth factor receptor 4): biochemical pActivity 7.54
- INSR (insulin receptor): cellular pActivity 6.38
